# thiamine-containing compound metabolic process

Organism: Mus musculus
Source: Gene Ontology annotations
Aspect: biological process
Evidence codes: IEA electronic annotation

The chemical reactions and pathways involving thiamine (vitamin B1), and compounds derived from it.

Genes annotated directly (3):
- Slc19a2 (solute carrier family 19 (thiamine transporter), member 2): involved in, IEA
- Slc25a19 (solute carrier family 25 (mitochondrial thiamine pyrophosphate carrier), member 19): involved in, IEA
- Thtpa (thiamine triphosphatase): involved in, IEA

Further genes annotated to more specific terms (3):
- Acp3 (acid phosphatase 3)
- Slc19a3 (solute carrier family 19, member 3)
- Tpk1 (thiamine pyrophosphokinase)

Identifier: GO:0042723
Synonyms: thiamin and derivative metabolic process; thiamin and derivative metabolism; thiamin-containing compound metabolic process; thiamine and derivative metabolic process; thiamine and derivative metabolism; thiamine-containing compound metabolism
Parent terms: is a sulfur compound metabolic process; is a pyrimidine-containing compound metabolic process
Child terms with annotated genes: thiamine metabolic process (3); thiamine diphosphate metabolic process (5); thiamine-containing compound biosynthetic process (5)
